Organism: Homo sapiens
Source: Harmonizome dataset DisGeNET Gene-Disease Associations
Set type: disease
Association: gene-disease associations curated from genetic association studies
Measurement: genetic association by data aggregation from genome-wide association and other genetic association studies

Genes (14):
- MAPK14 (mitogen-activated protein kinase 14)
- GRAP2 (GRB2 related adaptor protein 2)
- YAP1 (Yes1 associated transcriptional regulator)
- MAPK8 (mitogen-activated protein kinase 8)
- MAPK3 (mitogen-activated protein kinase 3)
- POLDIP2 (DNA polymerase delta interacting protein 2)
- AIMP2 (aminoacyl tRNA synthetase complex interacting multifunctional protein 2)
- AHSA1 (activator of HSP90 ATPase activity 1)
- RNF19A (ring finger protein 19A, RBR E3 ubiquitin protein ligase)
- PTGS2 (prostaglandin-endoperoxide synthase 2)
- MAPK1 (mitogen-activated protein kinase 1)
- SERPINH1 (serpin family H member 1)
- MT-CO2 (mitochondrially encoded cytochrome c oxidase II)
- CRK (CRK proto-oncogene, adaptor protein)

Gene list: Traumatic Occlusion
Link: https://www.disgenet.org/browser/0/1/0/C2363866
